Organism: Mus musculus
Source: Gene Ontology annotations
Aspect: biological process
Evidence codes: IDA direct assay

Genes annotated directly (1):
- Mboat4 (membrane bound O-acyltransferase domain containing 4): involved in, IDA PMID:22975052

GO term: protein octanoylation
The modification of a protein amino acid by formation of an ester or amide with octanoic acid.
Identifier: GO:0018190
Synonyms: protein amino acid octanoylation
Parent terms: is a protein lipidation; is a protein acylation
Child terms with annotated genes: peptidyl-serine octanoylation (1)
